positive regulation of protein K63-linked ubiquitination
Homo sapiens, Gene Ontology annotations

Any process that activates or increases the frequency, rate or extent of protein K63-linked ubiquitination.

Identifier: GO:1902523
Synonyms: positive regulation of protein K63-linked polyubiquitination; up regulation of protein K63-linked polyubiquitination; up regulation of protein K63-linked ubiquitination; up-regulation of protein K63-linked polyubiquitination; up-regulation of protein K63-linked ubiquitination; upregulation of protein K63-linked polyubiquitination
Parent terms: is a regulation of protein K63-linked ubiquitination; is a positive regulation of protein polyubiquitination
Regulates: positively regulates protein K63-linked ubiquitination
Aspect: biological process
Evidence codes: IDA direct assay; IEA electronic annotation; IMP mutant phenotype

Genes annotated directly (10):
- BIRC2 (baculoviral IAP repeat containing 2): involved in, IDA (has input RIPK1; has input RIPK2; has input RIPK3; has input UniProtKB:P57078) PMID:21931591
- CUL3 (cullin 3): involved in, IDA (part of establishment of endothelial barrier) PMID:29358211
- DDX3X (DEAD-box helicase 3 X-linked): involved in, IDA PMID:27980081
- KCTD10 (potassium channel tetramerization domain containing 10): involved in, IDA (part of establishment of endothelial barrier) PMID:29358211
- NOD2 (nucleotide binding oligomerization domain containing 2): involved in, IMP (has input IRGM) PMID:25891078
- PTPN22 (protein tyrosine phosphatase non-receptor type 22): involved in, IMP (happens during response to lipopolysaccharide; occurs in bone marrow macrophage; has input TRAF3) PMID:23871208
- RIPK2 (receptor interacting serine/threonine kinase 2): involved in, IDA (has input IKBKG) PMID:17562858
- UBE2N (ubiquitin conjugating enzyme E2 N): involved in, IDA PMID:10089880; IDA PMID:11057907
- UBE2V1 (ubiquitin conjugating enzyme E2 V1): involved in, IDA PMID:11057907; IEA
- UBE2V2 (ubiquitin conjugating enzyme E2 V2): involved in, IDA PMID:10089880; IEA

Complexes and other annotated entities (2):
- UBC13-MMS2 ubiquitin-conjugating enzyme E2 complex: involved in, IDA PMID:10089880
- UBC13-UEV1A ubiquitin-conjugating enzyme E2 complex: involved in, IDA PMID:11057907
